Organism: Xenopus tropicalis
Source: Gene Ontology annotations
Aspect: biological process
Evidence codes: IBA biological aspect of ancestor; IEA electronic annotation

Genes annotated directly (3):
- fas (Fas cell surface death receptor): involved in, IBA
- map2k1 (mitogen-activated protein kinase kinase 1): acts upstream of or within, IEA
- tnfrsf10b (tumor necrosis factor receptor superfamily member 10b): involved in, IBA

Further genes annotated to more specific terms (3):
- taok1 (TAO kinase 1)
- taok2 (TAO kinase 2)
- taok3 (TAO kinase 3)

GO term: regulation of stress-activated MAPK cascade
Any process that modulates the frequency, rate or extent of signal transduction mediated by the stress-activated MAPK cascade.
Identifier: GO:0032872
Synonyms: regulation of p38 MAPK signaling; regulation of p38 MAPK signalling; regulation of stress-activated MAPK signaling pathway; regulation of stress-activated MAPK signalling pathway; regulation of stress-activated MAPKKK cascade; regulation of stress-activated MAPKKK signaling pathway
Parent terms: is a regulation of MAPK cascade; is a regulation of stress-activated protein kinase signaling cascade
Regulates: regulates stress-activated MAPK cascade
Child terms with annotated genes: positive regulation of stress-activated MAPK cascade (3)
